# PMC5740759-40246 2017 131 MOESM1 ESM.xlsx-Table S2-HSF1 CanSig Genes-Conversions HSF1

Organism: Homo sapiens
Source: Enrichr library Rummagene transcription factors
Set type: gene sets mined from supplementary tables of open-access papers
Resource: https://rummagene.com/

Genes (69):
- ACER2 (alkaline ceramidase 2)
- ADGRG1 (adhesion G protein-coupled receptor G1)
- ARHGAP45 (Rho GTPase activating protein 45)
- BRF2 (BRF2 general transcription factor IIIB subunit)
- BRMS1 (BRMS1 transcriptional repressor and anoikis regulator)
- CALHM2 (calcium homeostasis modulator family member 2)
- CAP2 (cyclase associated actin cytoskeleton regulatory protein 2)
- CAVIN3 (caveolae associated protein 3)
- CCNL1 (cyclin L1)
- CES2 (carboxylesterase 2)
- CFAP418 (cilia and flagella associated protein 418)
- CGAS (cyclic GMP-AMP synthase)
- CHCHD10 (coiled-coil-helix-coiled-coil-helix domain containing 10)
- CIPC (CLOCK interacting pacemaker)
- CLIP4 (CAP-Gly domain containing linker protein family member 4)
- COQ8B (coenzyme Q8B)
- COX16 (cytochrome c oxidase assembly factor COX16)
- CWC27 (CWC27 spliceosome associated cyclophilin)
- DCAF17 (DDB1 and CUL4 associated factor 17)
- DCPH1 (damage control phosphatase 1)
- DNPH1 (2'-deoxynucleoside 5'-phosphate N-hydrolase 1)
- DPCD (deleted in primary ciliary dyskinesia homolog (mouse))
- EMC1 (ER membrane protein complex subunit 1)
- FBXO31 (F-box protein 31)
- FRA10AC1 (FRA10A associated CGG repeat 1)
- GLA (galactosidase alpha)
- GPT (glutamic--pyruvic transaminase)
- HELQ (helicase, POLQ like)
- IMP4 (IMP U3 small nucleolar ribonucleoprotein 4)
- KANSL1L (KAT8 regulatory NSL complex subunit 1 like)
- KAT2A (lysine acetyltransferase 2A)
- KAT7 (lysine acetyltransferase 7)
- KDF1 (keratinocyte differentiation factor 1)
- KDM1A (lysine demethylase 1A)
- KDM3B (lysine demethylase 3B)
- KIZ (kizuna centrosomal protein)
- KMT2A (lysine methyltransferase 2A)
- MAP3K7CL (MAP3K7 C-terminal like)
- MCU (mitochondrial calcium uniporter)
- MIDEAS (mitotic deacetylase associated SANT domain protein)
- MOB4 (MOB family member 4, phocein)
- MROH6 (maestro heat like repeat family member 6)
- NAA50 (N-alpha-acetyltransferase 50, NatE catalytic subunit)
- NBN (nibrin)
- NSA2 (NSA2 ribosome biogenesis factor)
- PLEC (plectin)
- PPP6R1 (protein phosphatase 6 regulatory subunit 1)
- PRADC1 (protease associated domain containing 1)
- RAB11B (RAB11B, member RAS oncogene family)
- RPL13 (ribosomal protein L13)
- S100A16 (S100 calcium binding protein A16)
- SARAF (store-operated calcium entry associated regulatory factor)
- SELENOW (selenoprotein W)
- SLX9 (SLX9 ribosome biogenesis factor)
- SPR (sepiapterin reductase)
- SREK1IP1 (SREK1 interacting protein 1)
- SRSF7 (serine and arginine rich splicing factor 7)
- TECR (trans-2,3-enoyl-CoA reductase)
- TIMM21 (translocase of inner mitochondrial membrane 21)
- TMEM222 (transmembrane protein 222)
- TMEM259 (transmembrane protein 259)
- TRA2B (transformer 2 beta homolog)
- TRAPPC9 (trafficking protein particle complex subunit 9)
- TRMO (tRNA methyltransferase O)
- TRMT112 (tRNA methyltransferase activator subunit 11-2)
- TSACC (TSSK6 activating cochaperone)
- UTP11 (UTP11 small subunit processome component)
- VIP (vasoactive intestinal peptide)
- VIPAS39 (VPS33B interacting protein, apical-basolateral polarity regulator, spe-39 homolog)

Study: PMC5740759
